Organism: Homo sapiens
Source: ChEA3 tissue library, osteoblast
Content: genes co-expressed with the factor in samples of this tissue

Co-expressed genes (300):
ITM2C, UBALD1, ARSL, ATP6V0C, SCAMP4, RP11-599B13.6, SHISA5, PRKAR1B, UNC45A, HDAC1, POLRMT, PMS2P7, RAB5C, CORO1B, ARMC7, PDLIM1, KLF16, EBF4, SHKBP1, TMEM222, DNAJB12, TRIM21, GIPC1, RAB11B, CITED4,
SSU72, FLOT2, ZNF296, FGF20, GCDH, SLC39A1, SPINDOC, TMEM179B, BAHD1, TMEM51, DNM1, ALG1, RPS18P12, CAND2, AC006539.2, RP11-1035H13.3, STARD3, RTN2, TAB1, IKBKE, TFEB, NIPAL4, AC009133.22, DNAJA3, HS1BP3,
ZCCHC3, TSPAN14, CDKL2, BORCS8-MEF2B, TRIP10, IL4I1, FCMR, RP11-435F17.1, SCARB1, CPNE1, GMPR, TMEM132A, ADAT3, ARAP3, BIN1, TLE1P1, TAP1, DDX28, TRAF7, MAEA, RPS10P3, CTD-2576F9.1, SCAF1, CNP, SYMPK,
PIAS4, RPL29P19, ELK1, KB-1396H2.2, TEAD3, SUGP1, RPS3AP5, CSF3, RP11-566K19.5, CAMK1G, EIF1AXP1, FBXO46, SLC25A1, PHF23, HSF1, ARPIN-AP3S2, ZFPM1, HCK, TOP1MT, PEX14, CHST7, CDPF1, SMG5, NECTIN2, ORAI1,
AP2A1, JMJD7, SGK1, GNPDA1, ITGB4, U2AF2, GTPBP6, ATP6V0D1, HYAL2, RP11-350E12.5, TNIP1, NSMCE3, ZC3H12A, CTB-50E14.5, REEP6, ACOT2, RTL8A, VPS72, CCDC71, GJB5, CABLES1, KCNJ8, SPATA2L, FTH1P23, DMAC2,
USF2, CIAO3, NMT1, ALG3, PEX11G, SLC35H1, DGAT1, ACO2, EIF4A1P2, FARSA, CYP2S1, RP11-234B24.6, CASP7, PRPF6, RANBP3, TTLL12, SLC16A13, MED16, NECAP2, F8A3, HES7, KIF4B, NFYC, TAF6, DKK3,
DOLK, PGAP2, TMEM161A, RP11-104G3.2, POU2F2, CNPY3, EEF1B2P4, SPOUT1, ZC3H3, SYNGR2, GRWD1, ALG12, RP11-137J7.3, PPP5C, TMEM102, PEPD, SF3A2, EBI3, PTDSS2, ISYNA1, IRAK2, RAB35, PRMT1, KATNB1, ARF1,
WIPI2, KIF17, ATG13, MARK4, ACOD1, HMGN2P41, NFKB2, DBNL, RPL36A-HNRNPH2, PPP1R12C, CMTR1, TARS2, RBM42, DCAKD, SLC25A28, PSKH1, VPS37B, PPT1, CPXM1, RPSAP12, TLE5, FOXA3, LAP3P2, MYPOP, TBL3,
TRAPPC1, PLB1, AEN, RAB1B, TAF6L, RP11-651P23.4, IDH2, FZD2, SOWAHD, PSMC1P1, CTU1, BCAR1, TTC38, MAPK8IP2, LRRC47, EIF3FP3, GNA12, TMUB1, FAH, RBM4, FOXP4, PIP4P1, ABHD12, CASKIN2, PMF1-BGLAP,
TSPAN9, CSNK1D, ETNK2, CD82, ZNF787, C16orf46, RP3-347M6.1, ATP1A1, PRKCQ, KLHL25, PARS2, CPTP, HSP90AB2P, APEH, DEFA9P, PML, SNX17, AGPAT2, UQCRC1, SDHA, CD2BP2, GRAMD1A, GMEB2, AUP1, PTMS,
TFE3, CXXC1, PTDSS1, CDX1, HOXC12, HSPA8P1, NHLRC4, SDC1, RP11-5P18.10, SP110, RBM19, AC011043.2, AC011841.1, MAP2K2, RP11-778D9.4, INO80E, RP11-756P10.3, RNF113A, CDK4, AP1S1, ANXA2P1, ALAS1, EEF1A1P7, TBC1D22B, NUAK2,
RAMACL, SLC39A3, WBP2, TOX2, SINHCAF, UPK1A, H1-10, EFNA1, RP11-529H20.3, RPUSD1, SLC25A6, UBE2I, GOT2, PIANP, MX1, TOR4A, RP11-61N20.3, NOB1, UBE2L6, ZNF282, RP4-613B23.5, MAP3K11, CLUH, IRF2BP1, CLMN

Transcription factor: SOX30 (SRY-box transcription factor 30)
